Organism: Candida parapsilosis CDC317
Source: Gene Ontology annotations
Aspect: biological process
Evidence codes: IEA electronic annotation

Genes annotated directly (2):
- ARG8 (acetylornithine transaminase): acts upstream of or within, IEA
- CAR1 (arginase): acts upstream of or within, IEA

Further genes annotated to more specific terms (4):
- ARG3 (ornithine carbamoyltransferase)
- ARG5,6 (bifunctional acetylglutamate kinase/N-acetyl-gamma-glutamyl-phosphate reductase)
- CAR2 (ornithine-oxo-acid transaminase)
- ECM42 (glutamate N-acetyltransferase)

GO term: arginine metabolic process
The chemical reactions and pathways involving arginine, 2-amino-5-(carbamimidamido)pentanoic acid.
Identifier: GO:0006525
Synonyms: arginine metabolism
Parent terms: is a amino acid metabolic process; is a carboxylic acid metabolic process
Child terms with annotated genes: L-arginine biosynthetic process (4); L-arginine catabolic process (2)
